# hydrolase activity, acting on carbon-nitrogen (but not peptide) bonds, in linear amides

Organism: Arabidopsis thaliana
Source: Gene Ontology annotations
Aspect: molecular function
Evidence codes: IEA electronic annotation

Catalysis of the hydrolysis of any non-peptide carbon-nitrogen bond in a linear amide.

Genes annotated directly: enables, IEA (14):
AMI1, ASPGA1, AT1G66860, AT2G41760, AT3G25660, AT4G08790, AT4G17830, AT4G37550, AT4G37560, AT5G12040, AT5G38200, FAAH, GAT1_2.1, NLP1

Further genes annotated to more specific terms (49):
AQI, ASPGB1, AT-HF, AT1G07380, AT1G44180, AT1G44542, AT1G44820, AT1G55090, AT2G27340, AT2G38010, AT2G44420, AT3G58130, AT4G17360, AT4G34180, AT4G34880, AT4G35220, AT5G46220, AT5G47435, AT5G58980, AT5G61540, BETA-UP, CARA, FHIT, HD1, HDA05,
HDA08, hda10, HDA14, HDA15, hda17, HDA18, HDA2, HDA6, HDA7, HDA9, LpxC1, LpxC2, LpxC3, LpxC4, LpxC5, NIC1, NIC2, NIC3, PDF1A, PDF1B, PDX2, PNG1, UAH, URE

Identifier: GO:0016811
Parent terms: is a hydrolase activity, acting on carbon-nitrogen (but not peptide) bonds
Child terms with annotated genes: peptide-N4-(N-acetyl-beta-glucosaminyl)asparagine amidase activity (1); N-acetylglucosaminylphosphatidylinositol deacetylase activity (2); beta-ureidopropionase activity (1); N4-(beta-N-acetylglucosaminyl)-L-asparaginase activity (1); amidase activity (7); aminoacylase activity (3); arylformamidase activity (3); glutaminase activity (5); ureidoglycolate hydrolase activity (1); acetylornithine deacetylase activity (1); formyltetrahydrofolate deformylase activity (2); urease activity (1); N-acylsphingosine amidohydrolase activity (4); fatty acid amide hydrolase activity (1); peptide deformylase activity (2); tubulin deacetylase activity (1); adenosine 5'-monophosphoramidase activity (1); N-(long-chain-acyl)ethanolamine deacylase activity (1); arylalkyl acylamidase activity (1); N-carbamoylputrescine amidase activity (1); omega-amidase activity (1); protein-N-terminal glutamine amidohydrolase activity (1); UDP-3-O-acyl-N-acetylglucosamine deacetylase activity (5); deaminated glutathione amidase activity (1); histone deacetylase activity, hydrolytic mechanism (11); protein asparagine deamidase activity (2)
